# RNA polymerase II promoter clearance

Organism: Rattus norvegicus
Source: Gene Ontology annotations
Aspect: biological process
Evidence codes: IEA electronic annotation; ISO sequence orthology; ISS sequence or structural similarity

A process that mediates the transition from the initiation to the elongation phases of transcription by RNA polymerase II, generally including a conformational change from the initiation conformation to the elongation conformation. Promoter clearance often involves breaking contact with transcription factors involved only in the initiation phase and making contacts with elongation specific factors.

Genes annotated directly (9):
- Cdk11b (cyclin-dependent kinase 11B): involved in, ISS; ISO
- Cdk11bl1 (cyclin-dependent kinase 11B like 1): involved in, ISO
- Ppp1ca (protein phosphatase 1 catalytic subunit alpha): involved in, ISS; IEA; ISO
- Ppp1r10 (protein phosphatase 1, regulatory subunit 10): involved in, ISS; IEA; ISO
- Rprd1a (regulation of nuclear pre-mRNA domain containing 1A): involved in, IEA; ISO
- Rprd1b (regulation of nuclear pre-mRNA domain containing 1B): involved in, IEA; ISO
- Sub1 (SUB1 regulator of transcription): involved in, ISO
- Tox4 (TOX high mobility group box family member 4): involved in, ISS; ISO
- Wdr82 (WD repeat domain 82): involved in, IEA; ISO

Identifier: GO:0001111
Synonyms: promoter clearance from RNA polymerase II promoter; promoter escape from RNA polymerase II promoter; promoter-paused RNA polymerase II release
Parent terms: is a promoter clearance during DNA-templated transcription; part of transcription by RNA polymerase II
